microRNA set: Adsl
Species: Mus musculus
Database: miEAA, miRTarBase mature

microRNAs (7):
mmu-miR-149-5p, mmu-miR-1896, mmu-miR-3064-5p, mmu-miR-3085-3p, mmu-miR-3110-5p, mmu-miR-5125, mmu-miR-653-5p
